PMC10138803__F7
Homo sapiens, Harmonizome dataset PFOCR Pathway Figure Associations 2024

MicroRNA-146b-5p Suppresses Pro-Inflammatory Mediator Synthesis via Targeting TRAF6, IRAK1, and RELA in Lipopolysaccharide-Stimulated Human Dental Pulp Cells (Pathway Figure Optical Character Recognition, )

Study: PMC10138803
Link: https://pfocr.wikipathways.org/figures/PMC10138803__F7.html
Set type: pathway
Association: protein-pathway associations extracted from figures in published literature
Measurement: association by literature curation

Genes (14):
- CD14 (CD14 molecule)
- IL1A (interleukin 1 alpha)
- IL1B (interleukin 1 beta)
- IL6 (interleukin 6)
- IRAK1 (interleukin 1 receptor associated kinase 1)
- IRAK4 (interleukin 1 receptor associated kinase 4)
- JAK1 (Janus kinase 1)
- JAK2 (Janus kinase 2)
- MTR (5-methyltetrahydrofolate-homocysteine methyltransferase)
- MYD88 (MYD88 innate immune signal transduction adaptor)
- RELA (RELA proto-oncogene, NF-kB subunit)
- STAT3 (signal transducer and activator of transcription 3)
- TLR4 (toll like receptor 4)
- TRAF6 (TNF receptor associated factor 6)
